# RADIO-TARTAGLIA SYNDROME

Organism: Homo sapiens
Source: Rat Genome Database disease ontology annotations
Evidence codes: IAGP association of genotype and phenotype

This disease is a neurodevelopmental disorder characterized by global developmental delay with impaired intellectual development, speech delay, hypotonia, mild motor difficulties, and craniofacial dysmorphism.

Genes annotated directly (1):
- SPEN (spen family transcriptional repressor): IAGP from ClinVar; IAGP from OMIM; IAGP from ClinVar PMID:24033266; 3 more

Identifier: DOID:9006249
Synonyms: RATARS; SPEN-RELATED CONDITION; SPEN-RELATED DISORDERS
Parent terms: is a intellectual disability; is a Muscle Hypotonia; is a Developmental Disease
